Gene list: ltbp4
Organism: Homo sapiens
Source: Harmonizome dataset GeneRIF Biological Term Annotations
Set type: biological term
Association: gene-biological term associations from literature-supported statements describing functions of genes
Measurement: association by literature curation
latent transforming growth factor beta binding protein 4. The protein encoded by this gene binds transforming growth factor beta (TGFB) as it is secreted and targeted to the extracellular matrix. TGFB is biologically latent after secretion and insertion into the extracellular matrix, and sheds TGFB and other proteins upon activation. Defects in this gene may be a cause of cutis laxa and severe pulmonary, gastrointestinal, and urinary abnormalities. Three transcript variants encoding different isoforms have been found for this gene.[provided by RefSeq, May 2010] (NCBI Entrez Gene Database, 8425)

Genes (6):
- HPN (hepsin)
- LTBP3 (latent transforming growth factor beta binding protein 3)
- VCAN (versican)
- FBLN5 (fibulin 5)
- EFEMP2 (EGF-like fibulin extracellular matrix protein 2)
- LTBP4 (latent transforming growth factor beta binding protein 4)
